Organism: Aspergillus nidulans FGSC A4
Source: Gene Ontology annotations
Aspect: biological process
Evidence codes: IBA biological aspect of ancestor; IDA direct assay

Genes annotated directly (5):
- ANIA_05061 (protein xgeB): involved in, IBA
- xgcA: involved in, IDA PMID:16844780; IBA | acts upstream of or within, IDA PMID:16214120; IDA PMID:16844780
- agdD: acts upstream of or within, IDA PMID:16844780 | involved in, IDA PMID:16844780
- afcA: acts upstream of or within, IDA PMID:16844780 | involved in, IDA PMID:16844780
- xgeA (putative endoglucanase): acts upstream of or within, IDA PMID:16844780 | involved in, IDA PMID:16844780

GO term: xyloglucan metabolic process
The chemical reactions and pathways involving xyloglucan, the cross-linking glycan composed of (1->4)-beta-D-glucan backbone substituted at regular intervals with beta-D-xylosyl-(1->6) residues, which is present in the primary cell wall of most higher plants.
Identifier: GO:0010411
Synonyms: xyloglucan metabolism
Parent terms: is a glucan metabolic process
